# single-organism catabolic process

Organism: Homo sapiens
Source: Harmonizome dataset GO Biological Process Annotations 2015
Set type: biological process

A catabolic process - chemical reactions and pathways resulting in the breakdown of substances - which involves a single organism. (Gene Ontology, GO_0044712)

Genes (756):
PPP1CC, MMP16, GLA, DTD1, GABARAPL1, COL4A3, AKR1C3, STAB2, XYLB, PRDX6, SMPDL3A, IMPA2, UGT1A4, ABHD5, GLS, NT5C1A, APOBEC3F, PTPMT1, GYG1, NT5C3A, PLCB4, DTD2, COL15A1, SLC27A2, PLCXD2,
GABARAP, PON3, PLCB3, PRKN, CRAT, HBB, ASRGL1, WIPI2, ARSB, UGT2B4, PGK2, HSD17B6, MGLL, SHMT1, FUT1, PLD1, NAGK, PGAM4, EHHADH, PLA2G4D, AMACR, IDUA, DHDH, ADH7, SUOX,
ECH1, CYP4F12, ECI1, DDHD2, SIRT2, FAAH, VCAN, ENPP2, G6PD, COL10A1, ABCD2, HADH, RNF5, GSTZ1, OPTN, AGXT, PLA2G12B, COL4A5, SRD5A2, NPL, PNPLA2, UPP2, FUT9, GAPDH, CTSL,
AADAT, TRERF1, ATG4D, HK1, ADA2, COL19A1, NUDT7, UNG, NUDT9, ETHE1, TDG, ASL, ATG5, POFUT3, PHKA1, COL13A1, DAGLB, GDA, MAP1LC3B2, MAP1LC3C, DDAH2, LUM, FTCD, NUDT5, PDE7B,
PDE1A, PNPLA5, PHKB, NAPEPLD, PLAAT2, GABARAPL2, HMGCL, PLA2G5, COL6A6, FABP4, HYAL3, PHKG2, DHTKD1, COL23A1, SPATA18, CYP4A11, COL4A6, GPT2, ATG12, AKR1B10, BCAT2, GBA3, UPP1, ENTPD1, NUDT18,
GNS, COL8A1, BAD, HPSE, CYP1A1, PRODH, CSPG5, FAH, PCCA, WDR45B, NUDT12, NEU4, MMP20, FGF2, MMP8, MT3, PRKACA, PHKG1, XDH, BDH1, PKM, CYP4F2, COL4A2, PGM5, MGAT1,
HIBADH, ARG1, SNX17, CTSS, TRAPPC8, ADAM17, SMUG1, SULT2A1, CAD, PPP1CA, FURIN, ABHD12, PLB1, BDH2, COL2A1, PRDX1, ALDH4A1, BECN1, NBR1, GALK1, ILRUN, ADH4, MPG, ATG9A, SORD,
SLC27A4, GBA1, ACE, HYAL1, PDE4D, MMP14, PLA2G4A, DLD, MMUT, BSCL2, LIPG, CDA, AUH, ITPA, BCKDK, NT5C, AMDHD2, TKTL1, DPYSL4, PLCB1, ACSF3, GALT, ENOSF1, GCK, KYAT3,
AASS, FUT5, PLA2G2E, COL14A1, PLA2G2A, PDE1B, COL1A2, CYP24A1, HEXB, APOBEC3C, PDE11A, AMDHD1, PLD3, MTAP, ACAD8, OGG1, PEX13, ALDH5A1, FBXO5, CLN3, ABCD1, CYP7A1, NT5M, CTSK, COL4A4,
COL9A2, COL1A1, DERA, APOBEC3G, GPD2, IRS1, AMBP, MMAA, MPST, SDF2L1, ENPEP, SESN2, PAFAH2, DDAH1, SGPL1, ACADVL, CYP26A1, GK5, HKDC1, SLC25A21, PDE5A, KYNU, NAGA, LIPE, ACE2,
ACOX1, CYP1A2, ADAMTS2, ACOD1, DCN, ENO1, PPT1, CLPSL1, PLA2G6, LIPN, IDS, FBXO7, RENBP, ABHD10, PROCA1, LIPA, FUNDC2, SMPDL3B, ACOT7, DBT, PDE8B, ALDH7A1, GOT1, OXCT2, MMP12,
AGL, PCBD1, PRDX3, CSPG4, GAD1, MRC2, FGF23, PNPLA8, PGK1, CBR3, GPC1, ADAM15, MMP10, CD44, LPO, LIPM, ASPA, GYG2, ACMSD, MCEE, PLA2G7, ADA, CDC23, CRMP1, HEXA,
PLAAT4, APOE, GALNS, CYP3A4, HDAC6, LIPH, GK2, ANGPTL3, PDXP, HYAL4, ECHS1, PDE2A, HOGA1, PLA1A, ACOXL, MMP1, URAD, FMOD, COL26A1, IDO1, ALDH6A1, PLCG1, PDE4A, NUDT3, PDE7A,
ACOX3, BLVRA, ACADS, ACOT8, COL5A1, ASPDH, COL16A1, SPHK1, PDE4B, PEX2, BGN, TREH, UROC1, PLCXD3, NEU2, CYP4F3, MBD4, PLA2G12A, PLCE1, PRELP, ALDOC, COLQ, IDNK, HMOX1, CTSD,
PPARD, LIPK, APOBEC3H, TPI1, CPT1C, PGM2, NCEH1, PCYOX1L, ACADM, ATG4A, PLD6, KERA, COL9A1, FUCA2, HAL, NUDT16, NOS3, GCDH, PXDN, ATG2A, PLCD3, PRTN3, SMPD1, GAD2, CISD2,
AHCY, LPL, COL18A1, GPX3, TPO, PNLIPRP3, CYP46A1, SQOR, GBA2, DUOX2, AMPD3, PLBD2, NTHL1, CPS1, KHK, COL11A2, ENPP1, ABCD3, DPEP1, AKR1D1, NOS2, GALE, FIS1, POR, MIOX,
PCCB, TST, SLC25A17, PINK1, ENTPD4, DPYD, HACL1, DAO, MMP27, IMPA1, WDFY3, DCTPP1, SCARB1, ADRB1, PLCH2, PON1, PFKL, GUSB, ABAT, MMP13, ADPGK, CYP1B1, IVD, DDO, COL6A1,
CDC27, ETFDH, HADHB, ENTPD3, FUT4, BNIP3, PFKM, PGAM2, PRSS2, CPT2, COL5A3, ALDH1L2, FUT8, DPYSL3, MTMR2, ATG3, ALDH1B1, LRCOL1, BUB1B, HADHA, PLCH1, COL6A5, ATG10, HPD, COL17A1,
AFMID, COL4A1, NEU3, GOT2, PYGL, LIPC, H6PD, PGM2L1, ACAT1, APOC3, PLA2G15, PAH, HSD17B14, PGD, KYAT1, PYGB, PDE3B, NOS1, COL5A2, PLIN1, GLB1, DPYSL5, MTMR7, IDO2, ACADSB,
LIPI, HINT1, GLUD2, DPYSL2, CYP4F11, HK2, PGAM1, PLBD1, HAAO, UPB1, SCP2, ATG4C, CNP, PLCD1, CPT1A, ALDH1L1, GLUL, AMT, ADORA1, COL25A1, ACER1, MMP7, COL8A2, PLCZ1, PDE3A,
HPRT1, TOR1A, P2RX7, ACOT4, CTH, IAH1, AKR1A1, PDE4C, CROT, KMO, PCYOX1, PFKFB2, GAPDHS, SAMHD1, HK3, MPO, ENO3, WDR45, USP30, PRKACB, PAFAH1B3, PNPLA1, INPP5F, PLD2, PRTFDC1,
ATG4B, PLA2G4F, TALDO1, ALDH2, COL7A1, GK, CEMIP, LIPJ, AICDA, BCKDHB, PLCB2, HSD17B10, PLK1, CTSB, ADH5, BLVRB, OGN, SLC9A1, CYP39A1, ACADL, ALDOA, PNPLA6, HDC, APOB, ABHD6,
LEP, DNPH1, PNLIP, TDO2, APOBEC2, PXDNL, COL6A2, PLCG2, SRD5A3, BCKDHA, FUT7, MMP2, WIPI1, RPE, PEX7, HMMR, PNP, CYP2A6, ACAD11, APOBEC1, PNPLA4, GPI, PLCD4, ENTPD2, DUT,
ATG14, ADIPOQ, ENO2, ATG7, ACAA1, PHKA2, DPYS, NT5E, PLA2G4C, PLA2G2D, OGDHL, MTRR, DHPS, GLDC, QDPR, CDO1, OC90, ACHE, CYP27B1, APC, THNSL2, FUT2, ELANE, SDSL, MUTYH,
PDE10A, COL12A1, ENPP6, GCAT, PPP2R5D, TYMP, CTBS, SCARF1, PIPOX, LPIN1, NUDT1, LPIN2, PRODH2, RNF126, SQSTM1, PLD4, SLC25A10, QPRT, RPIA, ABHD4, PNPLA3, SDS, PAFAH1B1, PAFAH1B2, MMP19,
PKLR, EPHX2, DUOX1, CAT, PLA2G1B, YWHAH, MCCC1, ELAPOR1, UGT1A1, TAT, HYAL2, GLUD1, APOC2, CLPS, PPP1CB, FUNDC1, DDHD1, PLA2G2F, HSD17B11, PARK7, COL9A3, NCAN, ADAM10, PTEN, PLA2G4E,
HMOX2, PRKACG, MAPDA, MAP1LC3B, RPEL1, GPX4, PLA2G3, ATG2B, OTC, PIK3C3, CHP1, FUCA1, KLK6, MMP26, BPGM, ENPP4, LIPF, BCAT1, PFKP, PRDX2, PNLIPRP2, PGM1, MLYCD, PGLS, ADAMTS14,
MMP3, APOA2, PFKFB1, PLA2G10, GALC, COL3A1, PDE8A, SMPD3, APOA5, COL11A1, GCSH, OXCT1, MAP1LC3A, ESD, RBKS, SMPD4, LDHA, PFKFB4, ADAM9, PHYH, PYGM, TKT, NEU1, PDHA1, ALDH3B2,
CLPSL2, CSAD, GPT, STS, ASPG, ALDH3B1, CYP26C1, PIK3R4, GAA, OMD, BCAN, GM2A, PDHA2, HSD17B4, CPT1B, MMP11, LPIN3, FUT6, NT5C2, LRP5, OGDH, COL6A3, CIT, GLYR1, ALDOB,
GPX1, PLAAT3, DAGLA, DLST, HAO1, INPP5K, PPAT, CYP26B1, MMP15, BCO2, HIBCH, EPX, NUDT15, TGFB1, MCCC2, ACOX2, INPP5E, ENPP7, AGXT2, LYVE1, SYNJ1, HGD, PFKFB3, PEPD, MARK2,
DECR1, G6PC1, ACBD5, ADAMTS3, ENPP3, MMP9

Link: http://amigo.geneontology.org/amigo/term/GO:0044712
